# DAP12 signaling

Organism: Homo sapiens
Source: Harmonizome dataset Reactome Pathways 2024
Set type: pathway
Association: protein-pathway associations from curated pathways
Measurement: association by literature curation

Genes (29):
B2M, BTK, FYN, GRAP2, GRB2, HLA-E, HRAS, KLRC2, KLRD1, KLRK1, KRAS, LAT, LCK, LCP2, NRAS, PIK3CA, PIK3CB, PIK3R1, PIK3R2, PLCG1, PLCG2, RAC1, SHC1, SOS1, SYK,
TREM2, TYROBP, VAV2, VAV3

Link: https://reactome.org/PathwayBrowser/#/R-HSA-2424491
